# PPBP

Organism: Homo sapiens
Source: Harmonizome dataset Guide to Pharmacology Protein Ligands of Receptors
Set type: ligand (protein)
Association: receptor-ligand (protein) associations by expert curation
Measurement: association by literature curation

pro-platelet basic protein (chemokine (C-X-C motif) ligand 7). The protein encoded by this gene is a platelet-derived growth factor that belongs to the CXC chemokine family. This growth factor is a potent chemoattractant and activator of neutrophils. It has been shown to stimulate various cellular processes including DNA synthesis, mitosis, glycolysis, intracellular cAMP accumulation, prostaglandin E2 secretion, and synthesis of hyaluronic acid and sulfated glycosaminoglycan. It also stimulates the formation and secretion of plasminogen activator by synovial cells. The protein also is an antimicrobial protein with bactericidal and antifungal activity. [provided by RefSeq, Nov 2014] (NCBI Entrez Gene Database, 5473)

Genes (1):
- CXCR2 (C-X-C motif chemokine receptor 2)

Link: http://www.guidetopharmacology.org/GRAC/LigandDisplayForward?ligandId=5473
